Organism: Homo sapiens
Source: Enrichr library Rare Diseases AutoRIF ARCHS4 Predictions
Set type: genes associated with a disease
Resource: https://amp.pharm.mssm.edu/geneshot/

Genes (200):
TMEM176B, CMTM6, TALDO1, SELENOT, TSPO, SPCS2P4, CHURC1-FNTB, CAPZA1, MRPL40, ATP6V0E1, CAPG, TM9SF2, PSME1, TM4SF4, RP11-1035H13.3, HM13, TTR, SIL1, ATP6AP2, BST2, GHITM, NDUFV2P1, SSR4, SLC25A5, UBE4A,
PRELID3B, DUSP23, DAD1, CD63, SEC22B, COMMD3, CYSTM1, LY96, SLC43A3, TAF9, TECR, SAR1B, SRPRB, RHOA, ACAT1, PRDX3, EDEM2, QPCT, MPV17, TMEM147, GCG, ATP6V0B, IDH3A, NDUFV2, SEC61B,
SLC35F2, PSMB1, HMGCL, SPCS1, ARL6IP5, RP11-217O12.1, COX14, LCLAT1, TMEM33, B2M, CKLF, FTL, RNASEK-C17orf49, SUMF2, TPI1, HEXA, NDUFC2, C6orf62, CTC-260F20.3, PEMT, TMEM208, HIGD1A, SLC50A1, BZW1P2, FUCA2,
ATP5F1C, PSMA1, TXLNA, SERPINA10, MYL12B, MGST2, GLB1, PSMD11, VAMP8, LSM12, TMEM205, RTF2, EIF4E, TCTA, ZNG1B, SSR1, PSMA3, EIF6, SCGN, ATP6V1F, RP11-745O10.4, MIF4GD, PSMB4, CPNE8, ELAPOR1,
SRA1, AIF1, RNASEK, CRYZ, GC, SCG5, PSMA2, TMEM35B, CD46, PSMB5, SDHAF2, TMED4, BUD23, ORMDL2, PNPO, PSMC2, TM9SF1, LAMP2, ANXA7, CCNDBP1, PARK7, TMED2, PPCS, NUDT19, VPS29,
ADK, TMEM230, APIP, TMBIM6, GUSB, DNAJC3, SRP19, CASP2, SCAMP3, NAA20, ECH1, CTBS, SCAMP2, PPP1CB, TIMM23, C10orf95, PCBD1, RP11-49K24.6, SDHD, SMIM12, SMIM7, PSMA5, PPT1, RP11-500M8.7, GSTO1,
SDHB, MIER1, PDCD10, PLP2, SLC39A11, FAH, JKAMP, PPIB, HAX1, TMBIM4, CHP1, GBA1, PRXL2C, YIF1A, PSMA6, S100A11, RNF13, ATRAID, KLB, NPC2, PSMB3, BCAP31, ANXA5, SPCS2, ASAH1,
TMEM138, HEXB, TMEM14B, ZDHHC12, SERPINB6, SCPEP1, TBXAS1, ALG3, SNX2, GSTK1, TMEM179B, ERGIC2, NOP16, SLC41A2, C14orf119, ANAPC16, GPX3, SCP2, SELENOF, COA3, BCL10, TMEM59, HNMT, MPC2, C1GALT1C1

Gene list: Glycosylphosphatidylinositol deficiency
